microRNA set: alanine-tRNA ligase activity (GO:0004813)
Species: Homo sapiens
Database: miEAA, GO Annotations indirect mature

microRNAs (12):
hsa-miR-124-3p, hsa-miR-193b-3p, hsa-miR-23b-3p, hsa-miR-296-3p, hsa-miR-324-5p, hsa-miR-331-3p, hsa-miR-378a-5p, hsa-miR-484, hsa-miR-615-3p, hsa-miR-744-5p, hsa-miR-766-3p, hsa-miR-92a-3p
